Organism: Homo sapiens
Source: DisGeNET, all sources
Class: Disease or Syndrome

Score below 0.1, mostly text-mined (6):
MYOC, GLC1B, GLC1C, GLC3B, LOXL1, ALKBH1

Disease: Chronic open angle glaucoma
UMLS: C0857070
